microRNA set: MRPL51P2
Species: Homo sapiens
Database: miEAA, NPInter mature

microRNAs (2):
hsa-miR-106a-3p, hsa-miR-665
